Organism: Bos taurus
Source: Gene Ontology annotations
Aspect: molecular function
Evidence codes: IEA electronic annotation; ISS sequence or structural similarity

Genes annotated directly (1):
- ENPP3 (ectonucleotide pyrophosphatase/phosphodiesterase 3): enables, ISS; IEA

GO term: ATP diphosphatase activity
Catalysis of the reaction: ATP + H2O = AMP + H+ + diphosphate.
Identifier: GO:0047693
Synonyms: adenosine triphosphate pyrophosphatase activity; ATP diphosphohydrolase (diphosphate-forming); ATP pyrophosphatase activity
Parent terms: is a nucleoside triphosphate diphosphatase activity
